autosomal recessive intellectual developmental disorder 59
Rattus norvegicus, Rat Genome Database disease ontology annotations

An autosomal recessive intellectual developmental disorder that has material basis in homozygous mutation in the IMPA1 gene on chromosome 8q21.

Identifier: DOID:0081221
Synonyms: IMPA1-RELATED CONDITION; INTELLECTUAL DISABILITY, AUTOSOMAL RECESSIVE 59; mental retardation, autosomal recessive 59; MRT59
Parent terms: is a autosomal recessive intellectual developmental disorder
Evidence codes: ISO sequence orthology

Genes annotated directly (1):
- Impa1 (inositol monophosphatase 1): ISO from OMIM; ISO from ClinVar PMID:25741868
